# response to type I interferon

Organism: Homo sapiens
Source: miEAA, miRPathDB GO Biological process mature

microRNAs (2):
hsa-miR-146a-5p, hsa-miR-1-3p
